Phenotype: increased apoptosis in neural progenitor cell
Species: Xenopus laevis
Database: Xenbase phenotype annotations
Description: An increased occurrence of apoptotic process in neural progenitor cell.
Identifier: XPO:0134800

Genes whose perturbation gives this phenotype (2):
- gdf6.L (growth differentiation factor 6 L homeolog): morpholino injection PMID:17010201
- gdf6.S (growth differentiation factor 6 S homeolog): morpholino injection PMID:17010201
